microRNA set: SMC loading complex (GO:0032116)
Species: Mus musculus
Database: miEAA, GO Annotations indirect mature

microRNAs (26):
- mmu-miR-302d-3p
- mmu-miR-669b-5p
- mmu-miR-3087-3p
- mmu-miR-3470b
- mmu-miR-294-3p
- mmu-miR-1983
- mmu-miR-495-3p
- mmu-miR-3064-5p
- mmu-miR-302a-3p
- mmu-miR-1192
- mmu-miR-703
- mmu-miR-129-5p
- mmu-miR-3110-5p
- mmu-miR-1896
- mmu-miR-150-5p
- mmu-miR-129-2-3p
- mmu-miR-3085-3p
- mmu-miR-105
- mmu-miR-5127
- mmu-miR-412-3p
- mmu-miR-129-1-3p
- mmu-miR-291a-3p
- mmu-miR-5125
- mmu-miR-302b-3p
- mmu-miR-295-3p
- mmu-miR-5101
